Gene set: MP:0005221 abnormal rostral-caudal axis patterning
Species: Mus musculus
Database: Enrichr library MGI Mammalian Phenotype 2017
Set type: genes associated with a phenotype

Genes (57):
- Aph1a (aph1 homolog A, gamma secretase subunit)
- Bmp4 (bone morphogenetic protein 4)
- Bmpr2 (bone morphogenetic protein receptor type 2)
- Bptf (bromodomain PHD finger transcription factor)
- Ccnf (cyclin F)
- Chd1 (chromodomain helicase DNA binding protein 1)
- Cripto (cripto, EGF-CFC family member)
- Ctnnb1 (catenin beta 1)
- Ctnnbip1 (catenin beta interacting protein 1)
- Dpy30 (dpy-30, histone methyltransferase complex regulatory subunit)
- Epb41l5 (erythrocyte membrane protein band 4.1 like 5)
- Exoc4 (exocyst complex component 4)
- Fgf8 (fibroblast growth factor 8)
- Fgfr1 (fibroblast growth factor receptor 1)
- Foxa2 (forkhead box A2)
- Frs2 (fibroblast growth factor receptor substrate 2)
- Gata4 (GATA binding protein 4)
- Gdf11 (growth differentiation factor 11)
- Gdf3 (growth differentiation factor 3)
- Gli2 (GLI-Kruppel family member GLI2)
- Hand1 (heart and neural crest derivatives expressed 1)
- Hgs (HGF-regulated tyrosine kinase substrate)
- Hira (histone cell cycle regulator)
- Intu (inturned planar cell polarity protein)
- Itga5 (integrin alpha 5 (fibronectin receptor alpha))
- Kdm6a (lysine (K)-specific demethylase 6A)
- Kmt2a (lysine (K)-specific methyltransferase 2A)
- Lfng (LFNG O-fucosylpeptide 3-beta-N-acetylglucosaminyltransferase)
- Lhx1 (LIM homeobox protein 1)
- Mapk1 (mitogen-activated protein kinase 1)
- Mib1 (MIB E3 ubiquitin protein ligase 1)
- Mixl1 (Mix paired-like homeobox)
- Nodal (nodal growth differentiation factor)
- Notch1 (notch 1)
- Nsd1 (nuclear receptor-binding SET-domain protein 1)
- Opa1 (OPA1, mitochondrial dynamin like GTPase)
- Otx2 (orthodenticle homeobox 2)
- Plpp3 (phospholipid phosphatase 3)
- Prkci (protein kinase C, iota)
- Pten (phosphatase and tensin homolog)
- Ptpn11 (protein tyrosine phosphatase, non-receptor type 11)
- Qki (quaking, KH domain containing RNA binding)
- Rasa1 (RAS p21 protein activator 1)
- Six3 (sine oculis-related homeobox 3)
- Smad1 (SMAD family member 1)
- Smad2 (SMAD family member 2)
- Smad5 (SMAD family member 5)
- Sox17 (SRY (sex determining region Y)-box 17)
- Tcf7l1 (transcription factor 7 like 1 (T cell specific, HMG box))
- Tctn1 (tectonic family member 1)
- Tctn2 (tectonic family member 2)
- Tenm4 (teneurin transmembrane protein 4)
- THUMPD3-AS1
- Wls (wntless WNT ligand secretion mediator)
- Wnt3 (WNT family member 3)
- Wnt3a (WNT family member 3A)
- Zic3 (zinc finger protein of the cerebellum 3)
